# error-free translesion synthesis

Organism: Canis lupus familiaris
Source: Gene Ontology annotations
Aspect: biological process
Evidence codes: IBA biological aspect of ancestor; IEA electronic annotation

The conversion of DNA-damage induced single-stranded gaps into large molecular weight DNA after replication by using a specialized DNA polymerase or replication complex to insert a defined nucleotide across the lesion. This process does not remove the replication-blocking lesions but does not causes an increase in the endogenous mutation level. For S. cerevisiae, RAD30 encodes DNA polymerase eta, which incorporates two adenines. When incorporated across a thymine-thymine dimer, it does not increase the endogenous mutation level.

Genes annotated directly (3):
- REV1 (REV1 DNA directed polymerase): involved in, IBA; IEA
- POLDIP2 (DNA polymerase delta interacting protein 2): involved in, IBA; IEA
- A0A8I3PW20: involved in, IBA; IEA

Identifier: GO:0070987
Parent terms: is a translesion synthesis
